homomeric SMAD protein complex
Rattus norvegicus, Gene Ontology annotations

A protein complex composed of a single type of SMAD family proteins. In the absence of Smad4, phosphorylation of R-SMADs results in their homotrimerization. However, these complexes do not appear to import into the nucleus and are assumed to be transcriptionally inactive.

Identifier: GO:0071142
Parent terms: is a SMAD protein complex; part of cytoplasm
Aspect: cellular component
Evidence codes: IEA electronic annotation; ISO sequence orthology

Genes annotated directly (3):
- Smad1 (SMAD family member 1): part of, ISO
- Smad2 (SMAD family member 2): part of, ISO
- Smad3 (SMAD family member 3): part of, IEA; ISO
